Relations of Homo sapiens RNF152 in curated interaction databases, through Pathway Commons

RNF152 interacts with BCL2L1 (BioGRID) [PMID 34098062]; C9orf40 (BioGRID) [PMID 33961781]; CROCC (IntAct/BioGRID) [PMID 21988832]; EBP (IntAct/BioGRID) [PMID 32296183]; GJA8 (IntAct/BioGRID) [PMID 32296183]; IRAK1 (BioGRID) [PMID 31930677]; IRAK2 (BioGRID) [PMID 31930677]; IRAK3 (BioGRID) [PMID 31930677]; IRAK4 (BioGRID) [PMID 31930677]; KIR2DL3 (IntAct/BioGRID) [PMID 32296183]; LITAF (IntAct) [PMID 32814053]; MYD88 (BioGRID) [PMID 31930677]; RHEB (BioGRID) [PMID 30514904]; RRAGA (BioGRID) [PMID 25936802, 34297722]; SEC16A (BioGRID) [PMID 29300766]; TRAF6 (BioGRID) [PMID 31930677]; TSPAN12 (IntAct/BioGRID) [PMID 32296183, 33602225]; UBE2E1 (IntAct/BioGRID) [PMID 19690564]; UBE2N (IntAct/BioGRID) [PMID 19690564, 25936802]; UBE2W (IntAct/BioGRID) [PMID 19690564]; UBE3A (BioGRID) [PMID 31329371].